# Naïve or central memory  T cell, Stomach, Gastric Cancer

Organism: Homo sapiens
Source: CellMarker 2.0
Tissue: Stomach
Condition: Gastric Cancer

Marker genes (2):
- CCR7 (C-C motif chemokine receptor 7): experiment (PMID 32060101)
- SELL (selectin L): experiment (PMID 32060101)

Papers: Single-Cell Genomic Characterization Reveals the Cellular Reprogramming of the Gastric Tumor Microenvironment. Clinical cancer research : an official journal of the American Association for 2020 (PMID 32060101)
